TIMP4 (Homo sapiens): relations recorded in MSigDB transcription factor motif sets

TIMP4 has its expression controlled by DBP; ETS1; ETS2; FOXA1; GABPA; GABPB2; MEIS1; MYB; REPIN1; SMAD3; SREBF1; ZIC3.